retinitis pigmentosa 14
Xenopus laevis, Alliance of Genome Resources disease annotations

A retinitis pigmentosa that has material basis in mutation in the TULP1 gene on chromosome 6p21.

Identifier: DOID:0110381
Synonyms: retinitis pigmentosa, juvenile, TULP1-related; RP14
Parent terms: is a autosomal recessive disease; is a retinitis pigmentosa
Evidence codes: IEA electronic annotation

Associated genes (1):
- tulp1.S (TUB like protein 1 S homeolog): implicated via orthology, IEA based on TULP1 (Hsa)
